protein polymerization
Saccharomyces cerevisiae S288C, Gene Ontology annotations

The process of creating protein polymers, compounds composed of a large number of component monomers; polymeric proteins may be made up of different or identical monomers. Polymerization occurs by the addition of extra monomers to an existing poly- or oligomeric protein.

Identifier: GO:0051258
Synonyms: protein polymer biosynthesis; protein polymer biosynthetic process; protein polymer formation
Parent terms: is a protein-containing complex assembly
Child terms with annotated genes: free ubiquitin chain polymerization (6); actin filament polymerization (3); microtubule polymerization (11)
Aspect: biological process
Evidence codes: IDA direct assay; IMP mutant phenotype

Genes annotated directly (2):
- TYC1 (Tyc1p): involved in, IDA PMID:42353152
- TSA1 (thioredoxin peroxidase TSA1): involved in, IMP (happens during cellular response to heat; happens during cellular response to hydroperoxide) PMID:15163410

Further genes annotated to more specific terms (20):
- ARC19 (Arc19p)
- ARC35 (Arc35p)
- BIK1 (Bik1p)
- BIM1 (microtubule-binding protein BIM1)
- HUL5 (ubiquitin-ubiquitin ligase HUL5)
- IRC15 (Irc15p)
- KIP2 (Kip2p)
- KIP3 (tubulin-dependent ATPase KIP3)
- LAS17 (actin-binding protein LAS17)
- MMS2 (E2 ubiquitin-conjugating protein MMS2)
- RAD5 (DNA helicase RAD5)
- RSP5 (NEDD4 family E3 ubiquitin-protein ligase)
- SPC72 (gamma-tubulin complex subunit SPC72)
- SPC97 (gamma-tubulin-complex subunit SPC97)
- SPC98 (Spc98p)
- STU2 (Stu2p)
- TUB4 (gamma-tubulin)
- UBC13 (E2 ubiquitin-conjugating protein UBC13)
- UFD4 (putative ubiquitin-protein ligase UFD4)
- VIK1 (Vik1p)
